PMC3960249-pone.0092447.s005.xlsx-Down-regulated-Unnamed 1
Homo sapiens, Enrichr library Rummagene signatures

Study: PMC3960249
Set type: gene sets mined from supplementary tables of open-access papers
Resource: https://rummagene.com/

Labelled down (216):
TBCA, SLC1A4, GHITM, SLC30A7, NEK8, SCN1A, ACADL, SPATS2L, STK38L, SGMS1, CDK13, CLVS2, SYNC, MAP2, MINDY4, MRPS10, TTPAL, ITGA2, GABRA1, TBC1D25, KANK4, TG, FMR1, AGPAT5, CPNE3,
MTHFR, AKAP10, LRRC17, SPINK5, POLR3A, PAK5, LYSMD4, COX7A2P2, GNB5, TM2D2, VPS41, TM7SF3, BBS5, SLC71A1, RIPOR2, PFKM, POU2AF1, SLIT2, LYVE1, ATP5F1E, TFPI, TMEM38B, PPP1R21, POLR2C, LETMD1,
ACSL5, ACBD3, RYR1, PLN, ITIH4, ADAMTS18, ZBTB21, AMN, ATP6V1B1, OLFML1, LRRC40, MACF1, MCTP1, ZNF639, NCBP2L, FAN1, ARRDC5, TIMP3, ADAMTS9, TRPM8, TBC1D4, REST, URI1, TASOR, ATG12,
DNASE1L3, SYNJ2BP, TNNI3, TNN, SYNPO2, TRIM9, CLIP1, TGFB2, PPM1H, SCN8A, GDF9, NCKAP1L, PLXNC1, TM2D1, ATP5F1EP2, DENND5B, GAN, NSUN5P2, RABGGTB, FGFR2, POU2F1, TMOD2, OPN1SW, SLC66A3, UBE2G1,
NKAPL, CYP51A1, TRMT6, RBM20, KMT2E, LAG3, MDH2, SMG7, ZC3H7A, TNFRSF10B, RICTOR, TMEM169, TNFRSF10A, CDH18, SH3KBP1, PMPCB, CANX, MON1B, KASH5, PEX3, LEPROT, CITED1, USP14, UBE2D1, GUCY2C,
SSBP2, TMEM184A, MOCS3, GPR75, SUSD4, CTNNA2, NSUN5, PPP1CB, RIDA, TMEM106B, LRRC8D, CEP170, SFN, CDK5R1, PCGF3, DUSP19, EIF2B3, NKD1, SERPINB10, PTPRB, HLF, DYNLT3, RTKN2, DEGS2, F5,
PM20D2, ZBTB35, PPM1D, RPS15A, USP13, GRIK2, RAB30, KCNMB1, LPXN, SHC4, COX7A2, KATNAL2, PTAR1, ASIP, NCBP2, RHOV, DAB2, STK40, PRMT7, TMEM168, ST6GALNAC2, DHRS3, PDE5A, ANTXR2, ME2,
MSN, RPL36, KLHL27, GRPEL2, TMEM98, NPHP3, SORBS2, MGAT4A, PTPRZ1, EMC3, JAM2, PSPC1, WNT11, CTSC, DCX, KIF9, ARPP19, RPS24, ARID4A, DTX1, NME5, OPRD1, TNFRSF10D, GSKIP, COX15,
INTS8, TNFRSF10C, AQP11, ZNF644, EFHD1, KLHL42, PRPS2, TUBB, YPEL5, ORMDL1, AGR2, TXNDC16, TSC22D2, SLC30A6, MAK16, COL15A1
